# isoprenoid diphosphate phosphatase activity

Organism: Canis lupus familiaris
Source: Gene Ontology annotations
Aspect: molecular function
Evidence codes: IEA electronic annotation

Catalysis of the dephosphorylation of isoprenoid diphosphates.

Genes annotated directly (3):
- NUDT15 (nudix hydrolase 15): enables, IEA
- NUDT18 (nudix hydrolase 18): enables, IEA
- PLPP6 (phospholipid phosphatase 6): enables, IEA

Further genes annotated to more specific terms (1):
- DOLPP1 (dolichyldiphosphatase 1)

Identifier: GO:0106405
Parent terms: is a pyrophosphatase activity
Child terms with annotated genes: polyprenyl diphosphate phosphatase activity (1)
